SERPINI2 (Homo sapiens): relations recorded in MSigDB transcription factor motif sets

SERPINI2 has its expression controlled by ETS2; FOXJ2; PAX4; PBX1; PITX2; TCF3.